# laminin binding

Organism: Canis lupus familiaris
Source: Gene Ontology annotations
Aspect: molecular function
Evidence codes: IBA biological aspect of ancestor; IEA electronic annotation

Binding to a laminin, a major glycoprotein constituent of the basement membrane of cells.

Genes annotated directly (3):
- ADGRG6 (adhesion G protein-coupled receptor G6): enables, IBA; IEA
- ITGB1 (integrin subunit beta 1): contributes to, IBA; IEA | enables, IEA
- LGALS3 (galectin 3): enables, IBA; IEA

Genes annotated directly: enables, IEA (15):
A0A8I3PXB6 ACHE AGRN BCAM CTSS DAG1 GPC1 LGALS1 LRRC15 NID1 PLEKHA2 RPSA SSC5D THBS1 TINAGL1

Further genes annotated to more specific terms (2):
- NTN4 (netrin 4)
- PXDN (peroxidasin)

Identifier: GO:0043236
Parent terms: is a protein binding; is a extracellular matrix binding
Child terms with annotated genes: laminin-1 binding (4)
